# LINC01605 (long independently transcribed non-coding RNA 1605)

Organism: Homo sapiens
Source: LncTarD

Positively regulated targets (1):
- MMP9 (matrix metallopeptidase 9): Urinary bladder cancer, cancer progression(+);prognosis(-); PMID 30054424

Negatively regulated targets (1):
- miR-493-3p: Laryngeal squamous cell carcinoma, sponge, cell proliferation(+); PMID 31841192
